Organism: Homo sapiens
Source: ChEA3 tissue library, fibroblast
Content: genes co-expressed with the factor in samples of this tissue

Co-expressed genes (300):
RP11-182J1.11, MTCYBP2, RP13-483F6.2, RP11-241J12.1, TMEM89, ST13P4, RP11-177A2.5, PIGFP2, CYCSP10, ZNF239, RP13-150K15.1, VN1R82P, TREML3P, NIT1, TRBV26OR9-2, ZNF528, WDR4, ZNF667, SLC9A6, RP11-757C15.4, RP11-224O19.5, RP11-529G21.3, PPP1R12BP2, AC008834.2, BGLAP,
EEF1B2P3, RP11-94P14.1, CTBP2P1, CTD-2576D5.2, BOLA3P3, CDIN1, COX7CP1, SLK, TAPT1, GPR183, DUSP18, UBE2CP1, LRRC37BP1, DDX50P1, RNF19A, RPS12P31, CLNS1A, DNM1P34, CERT1, WDFY1, TRAPPC13, MCU, RABGAP1L, KCNJ5-AS1, RP11-115A14.1,
ARL13A, ERMP1, RPL21P44, NPIPA5, MBNL2, ETFDH, RP4-635E18.9, RGS17P1, NAP1L4P1, RP11-102M11.1, RPL21P32, AC092651.1, DSN1, SDHAP1, BMPR1A, HAUS1P2, STXBP3, RP11-56H16.1, PHB1P19, UBL4A, TRAPPC2B, OR52B5P, SPMIP11, RNF217, ATG4C,
TZMP1, SNX6, ZNF326, AF224669.3, NRSN2, CTC-398G3.1, ASH2L, MTARC2, CH17-39B16.1, SIGLEC16, RP1-28C20.1, KHDC1P1, ZNF839P1, MT1XP1, ANKRD36B, RP11-136I13.1, SHC4, TMEM35B, MUSK, SPATA33, ELMO2, MRRF, TXNP6, AOX2P, PYM1,
RP1-95L4.2, MAN1A2, ERCC3, GPN1, LPCAT4, RPSAP67, LCMT1, RPSAP6, SYCP1, CTD-2510F5.6, SEPSECS, SH2D1B, RAB9B, POM121L7P, RPS12P5, VPS26C, AC107081.1, DCBLD1, TMEM221, MTCO1P11, SPAG8, ISCA2, PAX3, EID3, RP11-460E7.8,
SLC16A5, MDS2, XAGE5, RAD17P2, DIO2, FTLP8, EXOSC10, EXOSC7, RP11-159D12.5, RP11-407P18.1, PPIL4, NARS1P2, C9orf153, FBXL5, RP11-462B18.1, RP11-46I8.1, AC244489.1, SAMM50, APOOP5, ABHD3, SLC22A5, PMS2P5, RPS26P55, PHB1P1, TAB3,
TGM3, SLC36A1, ZNF83, RP11-51F16.8, ARMC9, FGF22, NPIPA8, TECR, BET1L, ARFIP1, MTERF1, CDYL2, CEP57L1P1, PMS2P1, SETP7, C6orf136, DUSP2, CTA-313A17.3, RNF216, NDUFS1, TASP1, POLR2J4, ZNF136, CCT3, ANKRD26,
DHX36, NF1P6, MLST8, ATP8B3, RP11-320A16.1, UGT1A10, SLC18A2, CDK5RAP3, ZNF511, MTLN, MAGEB10, SNRPCP5, PEX2, SLC7A11, RPS23P5, NOS2P3, KLHDC1, SCNN1G, RP11-574M7.1, C9orf40, NDFIP2, HDDC3, PSMD10P1, EVI5, TIMM17A,
ZMYM6, OSTF1, UGT2B15, CTB-134H23.3, IL2RB, XXBAC-B476C20.10, COMMD3-BMI1, C6orf163, GYG2P1, PLGRKT, TEKT4, ARX, RP11-305M3.2, RP11-69I13.1, GALNS, RP11-609L3.1, PSMD7, ARHGAP6, CDH12, GAPDHP59, FGFR1OP2, BCO2, EEF1A1P3, RIOX2, CFP,
CDC26, BAZ1A, MARK2P9, RNF170, SHOX2, COX4I1P2, HMGXB4, SPCS2P1, DPH7, HNRNPA1P45, MMS22L, SPIRE2, IFT122, CLRN1, P2RX7, SLC7A7, AC010150.1, HSPB1P1, CFAP52, ZNF641, EDEM2, SFXN5, TXNRD3, KRT18P59, KCNMB3,
SDS, USP47, AC073900.4, DYRK4, IFT20, BIN3, RP11-397P13.7, ZC3H13, RP11-333E13.2, WDR41, IPCEF1, C4BPA, AF146191.1, PIK3CG, RARRES2P4, SPCS2P4, RP11-108B14.1, BNIP3, DUSP12, SPTBN5, AIMP1P2, CHIAP2, RP11-12K11.1, OSTF1P1, CMB9-14B22.1,
STPG4, PRSS12, PYY2, RPL5P30, RSPH10B, RP3-355L5.3, CH17-5A7.1, RSPH10B2, ANXA13, DPEP2, SEC63P1, CTD-2568A17.1, OR10V2P, CHRNA6, NPFFR2, CFAP20, BRCC3P1, CEACAM22P, VPS13A, APOF, AF131215.1, RP11-74M13.4, COMMD3, SSU72, CHST7

Transcription factor: ZSCAN26 (zinc finger and SCAN domain containing 26)
